Organism: Homo sapiens
Source: Harmonizome dataset HuBMAP ASCT+B Annotations
Set type: cell type
Association: gene-cell type associations from curated genetic association studies
Measurement: association by various assays and literature curation

Genes (11):
AICDA BCL2 BCL6 CD19 CD27 CD38 CXCR4 KRT20 LMO2 MME MS4A1

Set: Lymph node_CT1_Centroblast
Link: http://purl.obolibrary.org/obo/CL_0009112
